# ZNF730 (zinc finger protein 730)

Organism: Homo sapiens
Source: ChEA3 tissue library, lymphatic
Content: genes co-expressed with the factor in samples of this tissue

Co-expressed genes (300):
GLRA3 MRPL49P2 DNA2 TMSB4XP6 PRTG ZNF678 BRCA1 HS2ST1 SMC6 BRIP1 ANKRD36BP2 CHL1 HLTF TTI2 ZNF260 RP11-433A19.2 ZNF644 RP11-52B19.1 ZNF726 PLK4 RP4-597J3.1 SMARCAD1 RP11-447G11.1 RP11-400K9.2 ZNF254
BRCA2 KNL1 NUTF2P8 TDRD15 ZNF610 ZNF714 RP11-79J24.1 IGKV2D-26 CHML SUV39H2 RPL41P1 RP11-12A2.1 GLRX5 RP11-384B12.3 PIGN WDR76 FANCM AC003989.3 ERBIN ZGRF1 TFAM RP3-365I19.2 EXO1 WDHD1 CENPE
VPS35 ZNF608 PRC1 NCAPG BNIP3P41 POLQ ZNF737 PARPBP RP11-368J21.4 IGKV2-26 PTCH2 THAP9 RP5-1092L12.2 RP11-287J9.1 ARF4P4 AC064850.4 XRCC2 MTREX CIP2A ITGB3BP PHEX AC010086.1 RRM1 CTD-2561J22.2 LRRIQ4
WDR74 EFL1 ZNF354B KIF20B POLR2B XRCC5 RFC1 STIL STRBP PCDHGB1 AP3B1 KIF15 WDR35 CHEK1 LZIC TOPBP1 GLYATL1B MALRD1 MCM10 FIGNL1 CDCA7L KIF14 AC009541.1 GFM2 UBE3A
ASPM RP11-313J2.1 H2BC15 RP11-746P2.3 UBA6 HNRNPA1P2 ZMYM4 CENPI KIAA1143 GNL3L CKAP5 FAM111B RP11-537E18.1 ZNF100 ZNF772 BNIP3P17 PHF20L1 NOL11 FANCI VN1R84P GINS4 RANBP6 RAD51AP1 AF228730.8 SPC24
IFT56 HAUS6 BARD1 DHFR ERCC6L RB1 MRPS10P1 ZNF252P ELMOD2 OTUD6B ZNF544 RP11-454P7.1 ERI2 PBX2P1 DHX15 VN1R81P VIRMA ZNF559-ZNF177 CCDC15 HMGN1P8 SPDL1 LARS1 CBX2 CCND1 NDUFB1P1
GSTCD PRPF40A DMXL1 ADAMTS6 PTP4A1P3 ORC1 CCT2 NRAS AC003989.4 ATAD2 CEP97 NUDCD1 ZNF286A USP1 G2E3 AC004076.9 RAD18 MAD2L1 H2BC12 INTS2 TMSB15A H4C8 ZNF680 TUBB8P1 KNTC1
RALGPS2 H3C15 H3C14 ZNF184 GTF2H2C NSD2 CAND1 RP11-369G6.2 FMO6P MPHOSPH9 MIS18BP1 CBR4 TMPO PRKDC CEP70 RSL24D1P3 ZNF268 POT1 FRMD5 H4C2 RP11-379K17.2 ARHGAP11A CDCA2 CDC25A ARMCX5
CNOT7 KIF18A ATAD5 CLPX POLR2D RP11-351O1.3 PCDHGA7 MTBP SMARCA5 ZNF69 ZNF132 TAF2 KIF23 RP11-1252D15.1 DNAJC14 LIN9 NUP205 CDC42EP3P1 BUB1B KRR1 PLCG2 ZFP30 MEIKIN TIMELESS GDI2
DLGAP5 ESCO2 TRMT5 TAS2R50 EME1 CEP152 ZNF443 GTF2E1 CENPO ARMC1 MCM8 TICRR MATR3 TET1 ZWILCH EXOC5 NUP107 NDUFS1 CLSPN HNRNPA1P14 LY75-CD302 ACTR8 TRPV6 RP11-39E3.4 SQLE
CDC25C WNT3 RP11-467L13.4 AC005307.3 DHX9 MROH9 H1-4 RP11-326I11.1 TTK SKA3 SACK1A ZNF124 SRPK2 PPAT ZNF595 SELENOI ZNF253 NEK2 RP11-578F21.1 MYBL2 ZNF84 H2BC5 PPIP5K2 NDC1 SGO2
BNIP3P4 MTHFD2L GTF2H3 TMSB15B LTN1 HERC2 H3C11 KBTBD6 TAS2R46 WDR43 TAS2R19 TOP2B VRK1 RP4-633I8.3 KIF2C TMEM167AP1 AK4P3 DCAF13 DEPDC1 PTMA CTD-2560C21.1 ZSCAN23 NCAPD2 LOC100421166 MRPL42
